Organism: Homo sapiens
Source: Human Phenotype Ontology gene annotations

Genes with this phenotype in their diseases (17):
- ASNS (asparagine synthetase (glutamine-hydrolyzing)): congenital microcephaly - severe encephalopathy - progressive cerebral atrophy syndrome (OMIM:615574, 1/1)
- ATP6AP2 (ATPase H+ transporting accessory protein 2): X-linked parkinsonism-spasticity syndrome (ORPHA:363654, occasional)
- C2CD3 (C2 domain containing 3 centriole elongation regulator): Orofaciodigital syndrome type 14 (ORPHA:434179, frequent)
- CSPP1 (centrosome and spindle pole associated protein 1): Joubert syndrome with Jeune asphyxiating thoracic dystrophy (ORPHA:397715, occasional)
- DNMT1 (DNA methyltransferase 1): Autosomal dominant cerebellar ataxia-deafness-narcolepsy syndrome (ORPHA:314404, occasional)
- EIF2B5 (eukaryotic translation initiation factor 2B subunit epsilon): leukoencephalopathy with vanishing white matter 5 (OMIM:620315, 1/4)
- ESAM (endothelial cell adhesion molecule): neurodevelopmental disorder with intracranial hemorrhage, seizures, and spasticity (OMIM:620371, 13/13)
- KCNN2 (potassium calcium-activated channel subfamily N member 2): neurodevelopmental disorder with or without variable movement or behavioral abnormalities (OMIM:619725, 1/10)
- KIAA0586 (KIAA0586): Joubert syndrome with Jeune asphyxiating thoracic dystrophy (ORPHA:397715, occasional)
- KIDINS220 (kinase D interacting substrate 220): spastic paraplegia, intellectual disability, nystagmus, and obesity (OMIM:617296, 2/3)
- LARGE1 (LARGE xylosyl- and glucuronyltransferase 1): muscular dystrophy-dystroglycanopathy (congenital with brain and eye anomalies), type A6 (OMIM:613154, 1/2)
- MED25 (mediator complex subunit 25): Basel-Vanagaite-Smirin-Yosef syndrome (ORPHA:464738, occasional)
- ODC1 (ornithine decarboxylase 1): Global developmental delay-alopecia-macrocephaly-facial dysmorphism-structural brain anomalies syndrome (ORPHA:544488, occasional)
- RNU6ATAC (RNA, U6atac small nuclear): Mendez-Johnson immunoneurologic syndrome (OMIM:621585, 1/1)
- TAOK1 (TAO kinase 1): developmental delay with or without intellectual impairment or behavioral abnormalities (OMIM:619575, 1/20)
- TTC5 (tetratricopeptide repeat domain 5): neurodevelopmental disorder with cerebral atrophy and variable facial dysmorphism (OMIM:619244, 1/8)
- USP7 (ubiquitin specific peptidase 7): Hao-Fountain syndrome due to 16p13.2 microdeletion (ORPHA:500055, frequent)

Phenotype: Dilated third ventricle
An increase in size of the third ventricle.
Identifier: HP:0007082
Parent terms: is a Ventriculomegaly; is a Abnormal third ventricle morphology
